Organism: Drosophila melanogaster
Source: Gene Ontology annotations
Aspect: molecular function
Evidence codes: IBA biological aspect of ancestor; IEA electronic annotation; ISS sequence or structural similarity

Genes annotated directly (4):
- ScsbetaG (Succinyl-coenzyme A synthetase beta subunit, GDP-forming): enables, IEA; IBA
- Scsalpha2 (Succinyl-coenzyme A synthetase alpha subunit 2): enables, IEA; IBA
- Scsalpha1 (Succinyl-coenzyme A synthetase alpha subunit 1): enables, IEA; ISS; IBA
- ScsbetaA (Succinyl-coenzyme A synthetase beta subunit, ADP-forming): enables, IEA

GO term: succinate-CoA ligase (GDP-forming) activity
Catalysis of the reaction: GTP + succinate + CoA = GDP + succinyl-CoA + phosphate.
Identifier: GO:0004776
Parent terms: is a succinate-CoA ligase activity
